Disease: EPILEPSY, BENIGN NEONATAL, 2
Species: Homo sapiens
Database: DisGeNET, all sources
UMLS: C1852581
Class: Disease or Syndrome

Score 0.3 or more (1):
- KCNQ3 (potassium voltage-gated channel subfamily Q member 3)

Score 0.1 to 0.3 (1):
- KCNQ2 (potassium voltage-gated channel subfamily Q member 2)

Score below 0.1, mostly text-mined (7):
- CHRNA4 (cholinergic receptor nicotinic alpha 4 subunit)
- GJB3 (gap junction protein beta 3)
- SCN1A (sodium voltage-gated channel alpha subunit 1)
- SCN1B (sodium voltage-gated channel beta subunit 1)
- SCN2A (sodium voltage-gated channel alpha subunit 2)
- SCN9A (sodium voltage-gated channel alpha subunit 9)
- KCNQ4 (potassium voltage-gated channel subfamily Q member 4)
